Organism: Danio rerio
Source: Gene Ontology annotations
Aspect: biological process
Evidence codes: IBA biological aspect of ancestor

Genes annotated directly (1):
- galr2a (galanin receptor 2a): involved in, IBA

GO term: galanin-activated signaling pathway
The series of molecular signals generated as a consequence of the peptide neurotransmitter galanin binding to a cell surface receptor.
Identifier: GO:0090663
Synonyms: galanin-activated signalling pathway
Parent terms: is a neuropeptide signaling pathway
